# Abnormal Jejunum Morphology MP:0004002

Organism: Mus musculus
Source: Enrichr library MGI Mammalian Phenotype Level 4 2024
Set type: genes associated with a phenotype
Resource: http://www.informatics.jax.org/

Genes (17):
- Bcam (basal cell adhesion molecule)
- Cadps2 (Ca2+-dependent activator protein for secretion 2)
- Cdkn1c (cyclin dependent kinase inhibitor 1C)
- Cftr (CF transmembrane conductance regulator)
- Cldn15 (claudin 15)
- E2f3 (E2F transcription factor 3)
- Epcam (epithelial cell adhesion molecule)
- Foxl1 (forkhead box L1)
- Lipa (lipase A, lysosomal acid type)
- Nkx2-3 (NK2 homeobox 3)
- Nucks1 (nuclear casein kinase and cyclin-dependent kinase substrate 1)
- Ptk6 (PTK6 protein tyrosine kinase 6)
- Slc12a5 (solute carrier family 12, member 5)
- Smtn (smoothelin)
- Tmem248 (transmembrane protein 248)
- Trim71 (tripartite motif-containing 71)
- Ybx3 (Y box protein 3)
